Organism: Homo sapiens
Source: Probes & Drugs

Targets (11):
- HDAC1 (histone deacetylase 1): biochemical pActivity 6.02
- HDAC10 (histone deacetylase 10): biochemical pActivity 4.75
- HDAC11 (histone deacetylase 11): biochemical pActivity 4.89
- HDAC2 (histone deacetylase 2): biochemical pActivity 5.68
- HDAC3 (histone deacetylase 3): biochemical pActivity 4.71
- HDAC4 (histone deacetylase 4): biochemical pActivity 4.92
- HDAC5 (histone deacetylase 5): biochemical pActivity 5.43
- HDAC6 (histone deacetylase 6): biochemical pActivity 8.48; cellular pActivity 7.1
- HDAC7 (histone deacetylase 7): biochemical pActivity 5.19
- HDAC8 (histone deacetylase 8): biochemical pActivity 4.8
- HDAC9 (histone deacetylase 9): biochemical pActivity 4.72

Compound: ACY-1083
